# cortisol metabolic process (GO:0034650)

Organism: Homo sapiens
Source: miEAA, GO Annotations indirect mature

microRNAs (29):
- hsa-miR-6766-5p
- hsa-miR-6841-3p
- hsa-miR-4666b
- hsa-miR-6780b-3p
- hsa-miR-6736-5p
- hsa-miR-26b-5p
- hsa-miR-6737-5p
- hsa-miR-6890-5p
- hsa-miR-5011-3p
- hsa-miR-4709-3p
- hsa-miR-4780
- hsa-miR-1262
- hsa-miR-6769a-5p
- hsa-miR-24-3p
- hsa-miR-6769b-5p
- hsa-miR-4433b-3p
- hsa-miR-4651
- hsa-miR-663b
- hsa-miR-4664-5p
- hsa-miR-342-5p
- hsa-miR-6748-5p
- hsa-miR-3677-5p
- hsa-miR-608
- hsa-miR-6747-5p
- hsa-miR-623
- hsa-miR-6756-5p
- hsa-miR-4701-3p
- hsa-miR-6819-5p
- hsa-miR-6812-5p
